# HMX2 (H6 family homeobox 2)

Organism: Homo sapiens
Source: ChEA3 tissue library, hematopoietic
Content: genes co-expressed with the factor in samples of this tissue

Co-expressed genes (300):
APOC2, HMX3, KIRREL2, DUSP5P1, MYBPH, RP11-350O14.18, NKD2, RP11-201K10.3, TIFAB, SHISA7, PPP1R27, WNT6, APOC4-APOC2, BARX1, NEUROG3, ZIC2, DUXAP2, PITX1, TSKS, GOLGA8J, RP11-271K11.1, FCAMR, ONECUT2, GOLGA8N, IRX3,
GSTM3P1, ITGAL, KCNC3, ATRN, DLX5, PRELID2P1, TUBB7P, SDC2, RP11-578F21.6, WNT10B, HPD, RNF224, ANKRD63, PLPPR3, PSMA8, RHBDL3, HOXA13, LPCAT1, KCNN2, ASS1, CTD-2575K13.6, CHI3L1, ZBTB33, LGR4, CTD-3074O7.7,
UQCRFS1P2, EPB41L3, SP9, RPP25, IGF1, OPN3, FIBCD1, KCNQ3, GRIN2D, TGFBR3L, EEF1A1P5, BCL2L10, MLLT1, UTF1, GOLGA8S, LAMP5, RP11-5A19.5, ADGRL2, DLX1, OR8R1P, CCR2, PABPC1, KIAA0930, HMGA1P8, SATB2,
KIFC2, EPOP, ABCD2, RP11-108F13.2, NDFIP2, RPS9, EEF2, GOLGA8M, GOLGA8Q, HORMAD1, FLRT1, DLX4, CHST4, STAC3, RET, CACNA2D4, KATNBL1P2, ACTG1, NXF3, RP11-761N21.2, NTSR1, ANXA4, BOP1, AHRR, PTPRN2,
UNC93B1, ADGRA2, GOLGA2P3Y, GOLGA8EP, U2AF2, GNG13, CBX8, PDLIM1, WBP1LP2, UNC5C, TMEM190, GJD3, EIF4A1, SLC4A11, PREB, SEMA3G, ADAT3, AC234582.2, SYMPK, GRIP1, PGAM1, RP11-578F21.10, AK2, JSRP1, HS6ST2,
CEBPA, ST3GAL3, RP11-269M20.2, TEX14BP, LMNB2, OCSTAMP, CELSR3, BUB3, SCRIB, CCAR2, RP11-641D5.1, ABHD17A, TOMM40, HCN2, ABHD17AP6, XPOT, OR1F1, ERP29, SHOX2, DISP3, HOXA11, RRS1, CLEC11A, RECQL4, RTL3,
AC093724.2, PRAG1, TRPM2, ACTR2, PTBP1, MCM4, RP11-603B24.2, ATP13A1, ANKRD24, SEPHS2, CYC1, TP73, PTP4A3, RPL6, SLC6A21P, RPL4, PTGES3, ALDH1L2, REEP4, BMI1, SLC45A4, RHOBTB2, PHF10, CTD-3074O7.11, TMEM102,
CLUH, PRKDC, SMC4, ADGRG5, PARP8, TONSL, MEF2D, SIRPB3P, NKX2-2, C1QBP, FREY1, NCR3LG1, RP11-309L24.4, SOWAHD, KHSRP, LLNLR-304A6.2, HNRNPUL1, UBA2, MAN2B1, TOMM20, AGRN, SLC52A2, EMB, CDKN2C, MPPED1,
FUT7, NUTM2E, RELL2, RPS2, CENPB, PLD4, SLC34A3, FZD2, ASPNAT, TBX20, KLHL17, AKR7A2, GPAA1, RP11-259G18.3, UBE2SP1, SIGLEC29P, COX8C, RP11-290I21.2, RP1-13D10.2, ATP6V0CP1, KNOP1P1, DOT1L, AC006486.9, PRPF19, ADCY5,
OR7E115P, RP11-507F16.1, LMNB1, LILRB4, CYP3A54P, AP000350.8, RP11-25D10.1, MRPS6P4, RP11-684B2.5, RP3-354J5.3, RP11-57B24.2, OR4B1, OR5M2P, VARS1, SH2B2, CCDC182, CTC-559E9.9, AC008746.9, PPP1R1A, PDLIM1P2, ISOC2, SSBP4, OR56A3, GPR88, GPR20,
SLC44A1, HSPD1P8, RP11-866E20.1, RP11-69M1.1, CCDC70, KRT18P56, DHX37, RPS6KA1, GRAMD4P1, RP11-578F21.9, RASA3, CLTCL1, TCHHL1, CDC50A, CCT8, RBM22P1, RP11-15E1.4, AC055876.1, ABR, MRPL42P3, RP11-140K17.2, GJA3, CD70, CALR3, WDR5,
VTI1BP3, UBA52, NUP210, CTB-63M22.1, CCDC106, LRRC14, KLF16, CHERP, ATP10A, RPL13A, ARHGEF16, CALM3, KRT18P68, PSAT1, TFAP2A, CD4, TSNARE1, RIPPLY1, RPS16, DAZAP1, AC004987.10, KCNH4, RP11-552E4.2, RCOR2, P4HB
